# CAAP1

Organism: Homo sapiens
Source: miEAA, miRTarBase mature

microRNAs (3):
hsa-miR-26b-5p, hsa-miR-103a-3p, hsa-miR-16-5p
